GO term: catalase activity
Species: Nakaseomyces glabratus CBS 138
Database: Gene Ontology annotations
Description: Catalysis of the reaction: 2 H2O2 = O2 + 2 H2O.
Identifier: GO:0004096
Synonyms: catalase reaction
Parent terms: is a peroxidase activity
Aspect: molecular function
Evidence codes: IEA electronic annotation; IMP mutant phenotype

Genes annotated directly (1):
- CTA1 (catalase A): enables, IMP PMID:19811500; IMP PMID:19722092; IEA
